Organism: Homo sapiens
Source: MSigDB C2, Enrichment Map gene sets

Genes (25):
CSF1 CSF2 CSF3 CXCL8 HLA-DRB1 HLA-DRB3 HLA-DRB4 HLA-DRB5 IFNA1 IFNB1 IFNG IL10 IL11 IL13 IL15 IL1A IL2 IL3 IL4 IL5 IL6 IL7 PDGFA TGFB1 TNF

Pathway: BIOCARTA_INFLAM_PATHWAY
